PD228964
Homo sapiens, Probes & Drugs

Targets (7):
- SKA: biochemical pActivity 5.28
- TGR: biochemical pActivity 4.05
- TP53 (tumor protein p53): biochemical pActivity 4.82
- RAB9A (RAB9A, member RAS oncogene family): biochemical pActivity 6.3
- LMNA (lamin A/C): biochemical pActivity 5.35
- FBXO3 (F-box protein 3): biochemical pActivity 4.75
- SMN1 (survival of motor neuron 1, telomeric): biochemical pActivity 4.9
